Organism: Drosophila melanogaster
Source: FlyEnrichr library GO Biological Process 2018
Set type: genes annotated to a Gene Ontology biological process

Genes (21):
- Not10 (CCR4-NOT transcription complex subunit 10)
- Pop2 (Pop2)
- RpLP0-like (Ribosomal protein LP0-like)
- Rai1 (Rat1 Interacting Protein 1)
- Rcd-1 (Required for cell differentiation 1)
- AGO1 (Argonaute-1)
- DCP1 (Decapping protein 1)
- Edc3 (Enhancer of decapping 3)
- gw (gawky)
- Rga (Regena)
- Not3 (CCR4-NOT transcription complex subunit 3)
- DCP2 (Decapping protein 2)
- Dis3 (Dis3)
- CG8777 (uncharacterized protein)
- Ge-1 (Ge-1)
- Not11 (CCR4-NOT transcription complex subunit 11)
- Ire1 (Inositol-requiring enzyme-1)
- twin (twin)
- Dis3l2 (Dis3 like 3'-5' exoribonuclease 2)
- PNPase (Polynucleotide phosphorylase)
- Not1 (Not1)

Set: mRNA catabolic process (GO:0006402)
